Organism: Homo sapiens
Source: Rat Genome Database disease ontology annotations
Evidence codes: IAGP association of genotype and phenotype

Genes annotated directly (1):
- CRYM (crystallin mu): IAGP from ClinVar; IAGP from OMIM; IAGP from ClinVar PMID:24033266; 2 more

Disease: autosomal dominant nonsyndromic deafness 40
An autosomal dominant nonsyndromic deafness that has material basis in mutation in the CRYM gene on chromosome 16p12.
Identifier: DOID:0110566
Synonyms: autosomal dominant deafness 40; AUTOSOMAL DOMINANT NONSYNDROMIC HEARING LOSS 40; DFNA40
Parent terms: is a autosomal dominant nonsyndromic deafness
